Organism: Homo sapiens
Source: Enrichr library lncHUB lncRNA Co-Expression
Set type: genes whose expression correlates most with the named gene across public RNA-seq samples
Resource: https://amp.pharm.mssm.edu/lnchub/

Genes (100):
AQP5 ASRGL1 ATP5F1D BBLN BECN2 BRICD5 CCDC116 CCDC157 CCT8L2 CDCP2 CIMAP1A CIMIP2A CITED4 COPE CRIP2 DPM3 ELOB EYA2 HOXB5 HOXB6 IER5L IFNA4 IQCF2 KRTCAP2 LITAFD
METTL26 MRGPRG MRPL55 MSX1 MTA1 NDUFA11 NDUFA3 NDUFS8 NICOL1 NOXA1 NR2F6 NUDT17 OR10AG1 OR10C1 OR13C8 OR14J1 OR1S1 OR1S2 OR2AJ1 OR2F2 OR4X1 OR52M1 OR5A2 OR5AR1 OR5W2
OR6K6 OR8B12 OR8U3 P2RY11 PAXX PGP POLR2I RFXANK RNF183 RNF208 ROMO1 RPL18A RPL39 RPS15 RPS26 SAMD1 SMIM22 SOX17 SPMAP1 SSBP4 TAS2R16 TBC1D26 TMA7 TMEM160 TRAPPC5
TRIR USP17L10 USP17L11 USP17L12 USP17L13 USP17L15 USP17L17 USP17L18 USP17L19 USP17L20 USP17L21 USP17L22 USP17L23 USP17L24 USP17L25 USP17L26 USP17L27 USP17L28 USP17L29 USP17L30 USP17L5 WFDC2 ZNF205 ZNF579 ZNHIT2

Gene list: LINC02396
